Organism: Drosophila melanogaster
Source: FlyBase metabolic pathways

Members (3):
- CG15771 (uncharacterized protein)
- Csas (CMP-sialic acid synthase)
- NANS (N-acetylneuraminic acid synthase)

Pathway: Cmp-n-acetylneuraminate biosynthesis (CMPNEB)
Identifier: FBgg0002053
Parent terms: subgroup of Nucleotide-sugar biosynthesis (NTSUB)
